GOBP_PEPTIDYL_LYSINE_MODIFICATION
Mus musculus, MSigDB 2026.2.Mm, GO biological process

peptidyl-lysine modification

Exact source: GO:0018205

Members (134):
- Hmg20b (high mobility group 20B)
- Vcp (valosin containing protein)
- Senp1 (SUMO1/sentrin specific peptidase 1)
- Ndufab1 (NADH:ubiquinone oxidoreductase subunit AB1)
- Fn3k (fructosamine 3 kinase)
- Sirt3 (sirtuin 3)
- Mettl21c (methyltransferase 21C, AARS1 lysine)
- Cbx4 (chromobox 4)
- Rwdd3 (RWD domain containing 3)
- Pias1 (protein inhibitor of activated STAT 1)
- Bola3 (bolA family member 3)
- Nat8f4 (N-acetyltransferase 8 (GCN5-related) family member 4)
- Loxl3 (lysyl oxidase-like 3)
- Smyd2 (SET and MYND domain containing 2)
- Mul1 (mitochondrial ubiquitin ligase activator of NFKB 1)
- Ahrr (aryl-hydrocarbon receptor repressor)
- Hmg20a (high mobility group 20A)
- Semp2l1 (SUMO/sentrin specific peptidase 2-like 1)
- Nat8f2 (N-acetyltransferase 8 (GCN5-related) family member 2)
- Mettl18 (methyltransferase like 18)
- Pias3 (protein inhibitor of activated STAT 3)
- Bcl11a (BCL11 transcription factor A)
- Nat8f1 (N-acetyltransferase 8 (GCN5-related) family member 1)
- Smo (smoothened, frizzled class receptor)
- Ehmt2 (euchromatic histone lysine N-methyltransferase 2)
- Pias4 (protein inhibitor of activated STAT 4)
- Sirt4 (sirtuin 4)
- Aspscr1 (ASPSCR1 tether for SLC2A4, UBX domain containing)
- Nat8f5 (N-acetyltransferase 8 (GCN5-related) family member 5)
- Ep300 (E1A binding protein p300)
- Senp7 (SUMO1/sentrin specific peptidase 7)
- Plod1 (procollagen-lysine, 2-oxoglutarate 5-dioxygenase 1)
- Cth (cystathionine gamma lyase)
- Ifih1 (interferon induced with helicase C domain 1)
- Dip2b (disco interacting protein 2 homolog B)
- Tollip (toll interacting protein)
- Zmiz1 (zinc finger, MIZ-type containing 1)
- Kat2a (K(lysine) acetyltransferase 2A)
- Hint1 (histidine triad nucleotide binding protein 1)
- P3h3 (prolyl 3-hydroxylase 3)
- Hdac2 (histone deacetylase 2)
- Kmt5a (lysine methyltransferase 5A)
- Kif3a (kinesin family member 3A)
- Cd2ap (CD2-associated protein)
- Klf15 (Kruppel-like transcription factor 15)
- Kat5 (K(lysine) acetyltransferase 5)
- Ranbp2 (RAN binding protein 2)
- Park7 (Parkinson disease (autosomal recessive, early onset) 7)
- Sae1 (SUMO1 activating enzyme subunit 1)
- Loxl2 (lysyl oxidase-like 2)
- Trim28 (tripartite motif-containing 28)
- Vps33b (vacuolar protein sorting 33B)
- Camkmt (calmodulin-lysine N-methyltransferase)
- Atat1 (alpha tubulin acetyltransferase 1)
- Wdr5 (WD repeat domain 5)
- Fkbp10 (FK506 binding protein 10)
- Rela (Rela proto-oncogene, NFKB subunit)
- Senp5 (SUMO/sentrin specific peptidase 5)
- Sumo3 (small ubiquitin-like modifier 3)
- Eef1akmt2 (EEF1A lysine methyltransferase 2)
- Topors (topoisomerase I binding, arginine/serine-rich)
- Vcpkmt (valosin containing protein lysine (K) methyltransferase)
- Hdac4 (histone deacetylase 4)
- Setd6 (SET domain containing 6)
- Sirt5 (sirtuin 5)
- Rangap1 (RAN GTPase activating protein 1)
- Bag6 (BCL2-associated athanogene 6)
- Uba2 (ubiquitin-like modifier activating enzyme 2)
- Eya1 (EYA transcriptional coactivator and phosphatase 1)
- Kat7 (K(lysine) acetyltransferase 7)
- Shh (sonic hedgehog signaling molecule)
- Lias (lipoic acid synthetase)
- Esco1 (establishment of sister chromatid cohesion N-acetyltransferase 1)
- Bloc1s1 (biogenesis of lysosomal organelles complex-1, subunit 1)
- Rasd2 (RASD family, member 2)
- Traf7 (TNF receptor-associated factor 7)
- Atp7a (ATPase, copper transporting, alpha polypeptide)
- Sumo2 (small ubiquitin-like modifier 2)
- P3h4 (prolyl 3-hydroxylase family member 4 (non-enzymatic))
- Sirt1 (sirtuin 1)
- Uspl1 (ubiquitin specific peptidase like 1)
- Eef1akmt3 (EEF1A lysine methyltransferase 3)
- Vipas39 (VPS33B interacting protein, apical-basolateral polarity regulator, spe-39 homolog)
- Kmt2a (lysine (K)-specific methyltransferase 2A)
- Dip2a (disco interacting protein 2 homolog A)
- Trpm4 (transient receptor potential cation channel, subfamily M, member 4)
- Egr1 (early growth response 1)
- Stx1a (syntaxin 1A (brain))
- Semp2l2a (SUMO/sentrin specific peptidase 2-like 2A)
- Nfe2 (nuclear factor, erythroid derived 2)
- Senp2 (SUMO/sentrin specific peptidase 2)
- Fscb (fibrous sheath CABYR binding protein)
- Zmiz2 (zinc finger, MIZ-type containing 2)
- Rnf212 (ring finger protein 212)
- Setd2 (SET domain containing 2)
- Jmjd6 (jumonji domain containing 6)
- Antkmt (adenine nucleotide translocase lysine methyltransferase)
- Fn3krp (fructosamine 3 kinase related protein)
- Plod3 (procollagen-lysine, 2-oxoglutarate 5-dioxygenase 3)
- Arnt (aryl hydrocarbon receptor nuclear translocator)
- Ctnnb1 (catenin beta 1)
- Sirt2 (sirtuin 2)
- Nsmce2 (NSE2/MMS21 homolog, SMC5-SMC6 complex SUMO ligase)
- Ehmt1 (euchromatic histone methyltransferase 1)
- Desi1 (desumoylating isopeptidase 1)
- Smc5 (structural maintenance of chromosomes 5)
- Setd7 (SET domain containing (lysine methyltransferase) 7)
- Eef1akmt1 (EEF1A alpha lysine methyltransferase 1)
- Nat8 (N-acetyltransferase 8 (GCN5-related))
- Lox (lysyl oxidase)
- Ube2i (ubiquitin-conjugating enzyme E2I)
- Capn3 (calpain 3)
- Atpsckmt (ATP synthase C subunit lysine N-methyltransferase)
- Eef2kmt (eukaryotic elongation factor 2 lysine methyltransferase)
- Tgm2 (transglutaminase 2, C polypeptide)
- Hint2 (histidine triad nucleotide binding protein 2)
- Senp6 (SUMO/sentrin specific peptidase 6)
- Slc39a13 (solute carrier family 39 (metal ion transporter), member 13)
- Senp3 (SUMO/sentrin specific peptidase 3)
- Lipt1 (lipoyltransferase 1)
- Por (cytochrome p450 oxidoreductase)
- Cdkn2a (cyclin dependent kinase inhibitor 2A)
- Kat2b (K(lysine) acetyltransferase 2B)
- Gnl3 (guanine nucleotide binding protein nucleolar 3)
- Gnl3l (guanine nucleotide binding protein nucleolar 3 like)
- Sumo1 (small ubiquitin-like modifier 1)
- Lipt2 (lipoyl(octanoyl) transferase 2 (putative))
- Egr2 (early growth response 2)
- Pml (promyelocytic leukemia)
- Semp2l2b (SUMO/sentrin specific peptidase 2-like 2B)
- Zfp451 (zinc finger protein 451)
- Crebbp (CREB binding protein)
- Trim38 (tripartite motif-containing 38)
- Pias2 (protein inhibitor of activated STAT 2)
